# ZNF93 (zinc finger protein 93)

Organism: Homo sapiens
Source: ChEA3, Enrichr query co-occurrence library
Content: the 300 genes that most often appear with the factor in gene lists submitted for enrichment analysis

Co-occurring genes (298):
AURKB, ZNF85, ZNF253, EGR1, LRIG1, ZNF486, CENPF, HELLS, ZNF43, ZNF682, EXO1, NCOA3, ZNF626, PXDN, POLR1B, KIF11, FANCA, FAM111B, LMNB1, DLGAP5, MCM10, CDC6, TOP2A, MCM3, CDC25A,
PCLAF, ZNF738, BUB1, HOOK2, ZNF90, BHLHE40, RRM2, CDC7, GINS1, CCNA2, MKI67, DTL, TTK, KIF15, ZNF737, BLM, ZNF493, BRCA2, DUSP6, CDCA7, PLK4, KIF20B, ZNF107, FGFR1, CDK1,
MCM6, ASPM, ATAD5, VCAN, WDHD1, MCM4, TXNIP, KIF23, CENPU, ARHGAP11A, HMGB2, ZNF850, NCAPG, RAD51, CHEK1, MRPL36, ZNF100, SGK1, ZWINT, NUSAP1, ANLN, THBS1, ZNF91, ZNF681, MYBL2,
GDF15, TPX2, BUB1B, CCNB2, ATAD2, MEST, SOX4, CDCA5, KIF2C, CHEK2, MCM8, SLC7A11, KNTC1, GINS2, SERPINB8, UBE2C, MCM7, CENPE, RAD51AP1, BIRC5, PMAIP1, KIF14, TYMS, DLEC1, PBK,
POLK, SMC4, CCNE2, RFC3, CDCA2, SKA3, ZNF506, DNA2, CDC45, KNL1, PHGDH, SLC25A15, JUN, XRCC2, HERC5, RFC4, CENPK, DEPDC1B, CELSR1, DSCC1, DEPDC1, ENC1, ESCO2, KIFC1, FBXO5,
CXCR4, UBE2T, POLE2, ZNF675, NUF2, HJURP, E2F8, PLK1, DDIAS, BARD1, STMN1, SLC2A3, CCNB1, NASP, FANCI, ERCC6L, TMPO, GTSE1, FANCD2, SHCBP1, NDC80, ZNF430, FOS, MELK, RAD54L,
KIF18A, AURKA, NREP, ECT2, PRIM1, GNPDA1, ABCB1, IFIT3, CD44, SPC25, EZH2, CDC20, SKP2, LONP1, SGO2, CXCL10, NFE2L3, CCND1, CENPH, DIAPH3, ZNF254, PODXL, VRK1, SMIM29, CXCL8,
ZNF714, CHAF1A, PDPK1, SLC7A5, BRCA1, ZNF439, ZNF273, OIP5, TACC3, KIF4A, ZNF788P, MAD2L1, ZIK1, MCM5, TNFRSF21, RGS2, ATF3, NCAPH, AUTS2, TIMELESS, ZNF708, LEF1, CDCA8, CLSPN, TIMP3,
UHRF1, SEMA6A, FN1, FOXM1, GINS4, HMMR, ZNF678, CKAP2, CENPV, NCAPG2, CKS2, ZNF92, SERPINE2, IFI44, ASF1B, PIGU, PKN1, DPYSL2, IFIT2, CKAP2L, WDR76, ORC6, BCL11A, MND1, CREB5,
PCDHB16, DDIT4, NEDD9, CEP55, FEN1, PAICS, CCND2, POLR1G, TET1, MSH2, HOOK1, CENPN, SPC24, MSH6, ZNF431, DNMT3B, MTUS1, TRIP13, CDC25C, E2F1, SMC2, PRC1, MIS18A, CDT1, STIL,
SPAG5, MYC, CYP1B1, POLA2, IFIT1, CENPW, SLC38A1, MYB, E2F7, IL7R, ZNF608, PTGS2, FNBP1L, ABCA1, WEE1, POLA1, TMSB15A, HDAC9, DUSP12, ZNF14, PARPBP, TICRR, ZNF320, ITM2C, ARL4C,
ID3, RFWD3, CHAF1B, CIP2A, PTP4A3, TFPI, CENPA, NETO2, SORL1, POPDC1, COLEC11, SUV39H2, FZD9, MTHFD2, RHOB, CDH2, ZNF257, ZNF367, ZNF649, ZNF680, NIBAN1, XYLT1, PRR11
